Organism: Homo sapiens
Source: Probes & Drugs

Targets (4):
- ALDH1A1 (aldehyde dehydrogenase 1 family member A1): biochemical pActivity 4.4
- GAA (alpha glucosidase): biochemical pActivity 4.45
- KMT2A (lysine methyltransferase 2A): biochemical pActivity 4.6
- MEN1 (menin 1): biochemical pActivity 4.6

Compound: WAY-304197
